Organism: Mus musculus
Source: MSigDB 2026.2.Mm, Mammalian Phenotype Ontology

Members (39):
Adcy2, Adgrl3, Adh7, Aqp4, Arhgef10, Cd81, Cdnf, Chrm1, Cntnap4, Comt, Dbh, Drd4, En1, Fez1, Foxp2, Fyn, Gnas, Gpr88, Grm2, Gstm1, Hdc, Htr1a, Lpar1, Maf1, Maoa,
Miat, Oprl1, Pah, Park7, Pla2g4a, Pomc, Prkn, Ptger1, Sh3kbp1, Slc6a2, Slc6a3, Taar1, Ube3a, Vav3

Set: MP_INCREASED_DOPAMINE_LEVEL
greater than the normal amount of dopamine, a catecholamine neurotransmitter and neurohormone that is derived from tyrosine and is the precursor to norepinephrine and epinephrine; it functions as a neurotransmitter in the brain and as a hormone to inhibit the release of prolactin from the anterior lobe of the pituitary
Exact source: MP:0001906
